Organism: Homo sapiens
Source: Harmonizome dataset Allen Brain Atlas Prenatal Human Brain Tissue Gene Expression Profiles
Set type: tissue
Association: gene-tissue associations by differential expression of gene across tissues
Measurement: gene expression by microarray

High expression (729):
PTPRU MSLNL RAB41 KISS1 CAPN8 ZNF676 ZNF813 ZNF761 ZNF56P LOC100128398 ZNF479 TPRX1 MYH8 LOC100131479 ZNF736 ZNF208 ZNF99 DMWD QRFP TERT APOA4 RASL12 ZNF714 ZNF43 MST1R
FBXW10B WDR44 ZNF728 NAGLU PRR27 RAC3 ZNF141 RNPC3 CDK3 ZNF962P ZNF595 ZNF429 BCL2L13 SEMA6B ZNF66 ZNF737 FOXE3 OR5D14 SYNGAP1 NDUFAF2 OR1J4 UCN3 APCDD1L SS18 NOA1
POU2F2 IPO4 TMEM86B NHSL3 PRSS8 TAAR2 TP73 TXLNGY CAPN15 ODAD1 ABHD16B POLR2A ZNF733P ZNF117 PGLYRP4 CACNG7 GAB2 GPR15 ZBTB26 FABP7 SSMEM1 CCDC85C PPP1R3F FBRSL1 LGALS12
KLRG1 ZNF730 BTBD18 OR5H1 PADI4 TPGS1 MCUR1 PAGE2B PGLYRP1 SHANK1 OR2A4 ZSCAN2 KCTD7 MLLT6 IL17A UTF1 LOC388849 LOC440461 ATP5PDP3 SLC67A1-AS PRG3 IFITM5 TTL NSA2 PRSS47P
ZNF407 MRGPRE ADRA2C DNAJB3P PATE3 ZNF124 CLDN6 ZNF485 AIM2 UTY GZMM ZNF430 WDR43 KRTAP6-2 LOC100130264 MEX3D ZNF708 GNAT2 RASD2 ADGRF3 URB1 KIFC2 ZNF678 LRIT1 ZNF843
KRT14 GPR25 RPL3L ZNF85 TIMM50 NR0B2 PHF12 DCAF10 OR5L2 LOC90834 SVEP1 ZNF726 ELANE SAMD1 H4C16 SMAD7 PRR21 SNAI3-AS1 GLE1 ZNF91 MYO1G ZNF681 C1QTNF4 PANX3 NOL6
SLAMF9 LBX1 ORMDL3 C4orf50 SERINC5 PCK1 LOC401480 PPP1R27 CAPN10 TBX5 OLAH LALBA RAET1K LRP3 SERPINA4 ABI3 SPDYC PAQR6 KLK9 HMGCS2 GDF7 CDH24 FILIP1L CD93 MUC3A
TBC1D29P B4GALNT4 PKN1 LOC730110 STRC LOC100132658 PRO2012 HBE1 KLF16 NXPH4 KRTAP4-11 ZNF626 LYRM4 MGAT5 CCDC62 OR2T12 FCN1 ZNF680 KLK8 EMCN REXO1 ZFP41 ZNF525 LOC780529 MSGN1
SPNS3 ERMN DUSP8 ZNF223 KRTAP5-8 DIRC1 ABRA DCAKD GP1BB PRR25 LGR5 EIF2S2 UBE2G2 LINC02915 ZNF880 KRTAP10-10 KRTAP1-3 OR11H12 RGS5 CSDE1 SLC10A2 ADGRF1 ZNF826P FAU MYL2
NLRP9 DEFB1 ZNF492 XIRP2 ZNF281 ZNF675 WBP2 CSMD2 GBP3 LINC02897 LENG9 OR56B1 SH2B2 OR2V2 ZNF431 SULT1E1 GID4 DUSP8P1 TYSND1 EIF3LP3 LRTM3 CGB5 CYP4F8 SIX1 CLEC12A
MYOZ3 ZNF256 COL26A1 NPC1L1 WDR37 FOXL1 SMG7 LOC100128843 RNF170 SAMD10 MIB2 LOC388242 DCAF12L2 H1-7 PLA2G2E CLEC4D PCDHA9 GPT ADAMTS13 IGF2 ATP4A RAB43 SIM2 MCF2L SERPINA3
PAGE5 DNMT3L KRTAP5-3 FBRS KLHDC7B MEFV TAL1 IFNLR1 C7 SERPINF2 HNF4A LMOD1 TNFSF14 SLFN12 NCOA3 PDCD2 TATDN2 FAM167B RFPL4A A2ML1 ZNF493 LCE2A CIROZ VASH1 FITM1
IFNL1 SSBP4 WFDC21P ZNF273 PCDHB19P LRRC30 LGALS13 SLC39A5 CYP3A5 PACS2 LCNL1 TRIM4 ERBB4 SPOCD1 NPAS3 ASPNAT EBF4 FOXD2-AS1 PRAMEF12 TENT5B POLE PGF SLC35E2B LCE1A CXCR5
GYPA ALDH18A1 WDR93 LIN28A FABP12 ZNF738 KRT76 HIC2 PCDHGB7 RNF215 LOC284600 GAPDH KRTAP19-8 RPL36A PARD6G HCAR1 LINC00115 JCHAIN PCDH1 TNFRSF18 FCER1A RWDD4 IL17C ADAM6 TSSK1B
ZSCAN4 SHANK3 COL10A1 ZACN STAG3L1 NOPCHAP1 RP1L1 UGT2B10 SBF1P1 SCARA5 SIT1 OR6W1P ZNF600 PRAM1 CCR9 MYMK C16orf96 IL27 DRD4 HCN2 ZFTA RBBP4P1 LETR1 ZNF254 PRAMEF1
SPTA1 TPRN B4GALNT2 AFDN-DT ORM1 EZHIP IPO5 GLTPD2 LIME1 SUGT1 TNXB HHATL ZNF667 FAM225A PABIR1 SPMIP9 LOC388248 SORCS3 C17orf107 CLDN11 HAMP PTPN11 IGFALS UBE2J1 TMEM120B
KLKB1 EEF1A2 CACNA1H PPY LIPT1 CELA1 C1orf21 RBM33 ABCA12 JAK3 PLA2G2C LOC440180 EEF1G EIF2S3 STMP1 C20orf144 GFI1B IL17F PARP10 ZNF92 LCE3E PRDM10-DT SLC45A3 HNF1A-AS1 OR5H6
RNF180 MBOAT2 NAA10 SLC25A42 SERPINB7 KRTAP12-3 PLA2G12B DLX4 NTAQ1 GIPC3 RETREG3 AOC1 OR4X1 DTX4 CPM NPAS1 CD5L KRTAP13-4 LOC100132147 UBE3A LARP1BP1 SNX29 MCM3AP PXDNL PLGLB1
ZNF550 LINC00593 TATDN1 GARIN1B KCNMB1 CHRNB3 HCAR2 MPRIP CIMIP7 UQCRHP2 SKI BRD10 LINC01126 OTUD7A TAF1D RTN4RL2 ELMOD3 SPPL2C ITGA5 CUX2 FAM215A TRIM74 FLJ42627 FRG2C GPX2
ADAM8 REDIC1 CYB5R3 COX8C APC MIR600HG FPR3 LINC02880 GOSR1 LOC100129455 KIR2DL4 IL10RB LOC284009 MAGEB1 ARHGAP4 SNAPC4 ADAM12 ADGRF2P ARHGEF35 HDAC5 ZNF354A IGBP1 TNF KRTAP5-1 IRAK2
PRB4 PIDD1 CFH OR10G2 PGM5 COL3A1 NUP210L RPS9 FER1L5 MAP3K10 RAB37 HIGD1B ASB9 OR7C2 FBXL19 ZNF160 MTX3 ZBTB47 NKX2-8 DENND4B GAB4 MAFA IFNL3 CNNM1 LRRC32
HOXD9 PEX6 KRTAP19-5 TBX15 LOC113230 MYOG RPL27A PHF20 LOC284926 TMEM277P GRIP2 C19orf67 RSKR GDNF SLC22A11 UCA1 CYP3A4 AMBP MCTP2 DSTNP3 EGR1 GYPB IDUA ZNF468 ACVRL1
ZNF157 EYA1 ZNF274 SRD5A1 MCCD1 OR2T6 LPO SLC9A3 C1orf54 FMO1 ZNF300 HOGA1 WFIKKN2 C3orf36 MTSS2 CCDC163 CRIPTO UNC93B5 PDZD4 GP6 TENT5C MAGEC3 MAP3K11 TMEM119 PVRIG
TTC3 PTGFR PTHLH C20orf204 THSD7B PSORS1C1 SERINC4 FLJ36848 TMEM88 LOC645752 NDUFS5P2 KCNQ4 ZSCAN1 DLGAP3 ST13 IL17RD TOMM20L OR4K1 RRM2B OR4A15 TPTEP1 LPAL2 ZNF138 PLLP TNKS
RDH16 COL23A1 F13A1 SP8 ZNF812P RABL6 GBP1 BORCS8-MEF2B SPINK5 GOLGA6L1 LOC646719 CD79A INSL5 IGFBP1 DNAH17 HMX2 CCDC185 CRIPAK RPL23A R3HDM2 TIPARP ACKR2 SETP10 USP48 ACACA
ZBTB41 VCF2 SLC14A1 ZNF695 DYNLT2 HELZ2 VTN CYTOR MINK1 BCORP1 PIP MELTF TSNARE1 OBSCN RELN LOC729173 FABP4 FAM217A PLS3 PTPRB DEFB115 FOXK1 TMC2 POM121L12 C10orf62
SCARF1 GTPBP3 FOXE1 CDA PABPC4 TIPRL TBC1D16 KRTAP21-1 XAF1 SNORD81 CFHR3 SULT1B1 SRGN MRPL45 ZNF644 TRPC6 ZNF283 CCL8 TTC39C DNAH3 NAA30 LIMS2 CAAP1 OTOF CD1A
SCRIB NUDT16 CIBAR1P2 KRTAP5-6 EIF5AL1 CAVIN2 OR4A47 FAM8A1 SPANXN2 MS4A13 DLX3 NPIPB8 USH2A THBD SCGB1D2 IRF4 CLEC14A KCNJ2 FRMD1 SLC35G4 TMEM258 ZNF519 SOX14 MYH14 GHRL
NANP P2RY13 TENT4A LINC01002 LINC00294 TMEM255B LTBP4 WDR13 SMAD6 HM13 NPHS2 GSR IGFL3 VGLL3 PRDM6 KIAA1143 KHDC4 SP7 LRRC66 S100A12 OLFML2A TUFM C8orf74 PCDHGA5 OR1C1
ALDH1A3 PP14571 ZNF829 CARMN

Low expression (399):
FBXO3 PARS2 SLC25A19 TPI1 TANGO6 ZFYVE21 GBA1 PTPRA UQCC3 SMYD3 KRT8P45 DRC1 DXO RILPL2 FXN SIL1 CHCHD1 LIG1 GEMIN5 APMAP RFC2 PLIN5 FBXW8 MRNIP RNF26
YIPF1 ABCF1 NRDE2 SOX21 ZNF438 CLCN3 CCDC137 EMC9 SLC61A1 ABCF3 CYP2J2 ZNF287 UQCC1 SPCS2 SAFB2 EIF2AK1 TSPYL5 TTC19 PDHB PEF1 SRP14 SLC2A8 L3MBTL1 SLC35F6 SPAG5
SORCS2 MANBA LINC00632 INCENP TNFAIP1 NAPA IRF3 TM9SF1 ZMYM6 CDC50A CYGB MYDGF BCKDHB AGPAT1 IDE AAMP SHMT1 TPI1P2 TOR3A KSR1 CIART PEX14 RBKS ARL6IP1 IQCC
PIGT TUBGCP5 SLC2A3 CCDC159 MAP2K4 SNX31 AVEN PSRC1 NFS1 PGAM4 RPUSD2 SLC4A8 LOC100133091 ANKS6 MSR1 MAGED1 COL16A1 ZHX3 TMEM208 AVPI1 CBR1 MEST ATP9B SIRT3 ABHD18
NCSTN CLCN2 ELOVL2 SLC44A2 GET4 CCDC138 MASTL GLT8D1 TOE1 ING5 GPR83 TM2D1 TXNDC11 C1orf220 ATAD1 ACP6 CRAT PIM2 NIT1 BCKDK PIK3CB PTPN18 IFT56 GRPEL1 KRT8
PGRMC2 HSF2BP GULP1 RHBDD2 VSIG10 RBBP7 CLMN RDH11 PNPO TMED10 CCT6B SELENOF IWS1 DNPEP RPS19BP1 RAD54B FLOT2 CLTRN TBC1D22B IFT122 WIPI2 CCDC47 UBAP1L TNFAIP3 TRAF3IP2-AS1
POC1A STK38L EARS2 MTHFD1 CCNA1 NOP56 LRPAP1 MAP3K12 VPS41 PSAP STC2 PPP2CA BABAM2 TMEM116 CYB5D1 TCTN3 RTL8A MAOB ADAMTS14 RNF121 GLYATL1 DNPH1 NABP2 COMP ARMH1
GNPDA1 CLPB THBS4 APEH HEMK2 TMED9 UBL5 TIPE1 GALNT16 PRKCQ NPAS2 LDHA CCDC12 B3GNT1 RASSF7 CD81 SQSTM1 ALKBH6 PLXNC1 GYS1 PIGG DUSP14 LDHD DGCR2 ZNF576
OR2L13 MRPS18A RETREG2 COA3 PGBD4 USP29 DMD IPCEF1 MYH10 DSN1 MAPRE1 SGCZ RHEBL1 WDR6 ZNF517 TM9SF4 TBC1D22A ZDHHC4 ZBTB11-AS1 POMGNT1 MACF1 ARHGAP17 RIBC1 DUS2 GATD3
PAQR4 KIF22 HARBI1 COMMD4 NR1D1 FUT9 KDELR1 PARP2 MREG CLCC1 FANCL ARFIP2 LINC00467 LRRC75B UNC93B1 NME9 ANXA7 SDR16C5 MCM4 ISOC2 HLCS PEX5 WDR41 CALR CAMKMT
SORT1 ZNF772 MRPS28 ILK PUF60 MTOR NDRG4 MALSU1 GP9 HACD3 MAP2K1 MRPS12 NDUFC2 FASTKD4 SLC15A2 TSPAN7 TRIM51EP IL12A PLB1 DNAH14 COPS7A ZMYND11 SLCO4C1 NUDC NR1H2
SLC6A11 TEDC1 NTPCR RRP12 TAB2 KIF25 APOBEC3C CMTM1 NCOR1P1 ZSCAN22 MED12L SOD1 NIM1K TACO1 INTS9 COMT TTC4 PPP3R1 ZNF691 CERS1 DHRS7B TP53BP1 CHMP7 CDS2 PIGV
ACTN1 PNPLA6 GNPTG EFR3B METTL8 MED9 ECD PSMD7 PAGE4 ARHGAP5-AS1 CPLX4 CSTPP1 NUP62CL CHMP4B RAB8A GPX3 APLF FMNL1 LRRC37A17P CA3 GPKOW B3GALNT2 SCRN2 GNMT LOC645166
DNAJC8 BNIP1 DNAJC25 CARINH CST5 CCDC30 DNALI1 EXOC7 PALS1 ASPSCR1 CNPY4 TSPAN16 KCNMB3 GLI2 ALDH4A1 YWHAQ TMEM62 CPLX3 SEMA4D SPACA5 VEGFA TMEM42 HSPA1A CD99L2 KCTD3
SARS2 NRBP1 UBC SRA1 LOC145837 TIMP2 C11orf68 TTC7A ZNF205-AS1 SPACDR ARL8A PEX11G ADK EMC7 FBXO36 TCAF2 NFE2L1 STUB1 PKIG CSTF2 TYW5 AHSA2P KLHL12 RETSAT FYN
METTL13 DOLK GAA EHBP1 GBA1LP C1GALT1 GCAT CTSB TYW2 FAM182B HSP90AA1 LIFR EFHC2 DDX51 NUDT17 SLC71A1 ZDHHC12 EMILIN1 USP5 MAN2B2 TRIM49 RFX5 HAS1 CRELD2

Gene set: MZ in superolateral temporal cortex
